PMC11565774-media-1.xlsx-ST17-Soma_CHIP-protein_MR-Unnamed_2_NR3C2
Homo sapiens, Harmonizome dataset Rummagene Transcription Factor Associations 2026

Study: PMC11565774
Set type: transcription factor
Association: gene-transcription factor associations from automated text-mining of biomedical literature
Measurement: association by text-mining

Genes (11):
SCARF1, PAPPA, EEF1B2, SPARC, CCL17, CXCL5, GCKR, CXCL13, AURKB, ADAM12, FCER2
